RAF1 (Raf-1 proto-oncogene, serine/threonine kinase)
Homo sapiens, KEA3, The Kinase Library library

Content: substrates predicted from peptide-array kinase motifs

Predicted substrates (783):
RPAP3, UVSSA, PRP4K, ARID3A, WDR33, CRYBG3, BLVRA, LRP4, DENND4C, HMOX1, SRCIN1, DLGAP5, ZNF839, HSPG2, TCF3, NSFL1C, SHC3, PTPN21, EIF4B, ATP1B3, RBM12B, DDX50, FOXK1, CEP95, PITPNM1,
SLC9A3, SETD2, DMWD, FGD3, GRN, SERPINB9, CDC42EP1, MICAL3, SRGAP2, REPS2, SRSF10, HEPACAM, CASKIN2, GPSM1, ARMCX3, PIMREG, AMPD2, DLGAP1, EIF4G1, FGD5, NECTIN4, ANKRD50, MEFV, PLXNB1, SHKBP1,
VAV1, BEND3, STARD8, TRIP10, NCKIPSD, ATOSB, APRT, NFKB2, SUN1, TAX1BP1, ADRB2, RALGPS2, AKNA, NCF1, PTK2B, ANO1, C2CD3, NCKAP5, CEP43, SYNGAP1, TBC1D8B, DLG5, STK11, TDRD7, RAI1,
ADGRG7, TCF20, COPB1, CCM2L, SASH1, XRCC6, ELP5, LRPPRC, PLXNA4, MTMR10, LMNB1, IQGAP3, RAI14, WDR20, CASKIN1, PDE3A, ZFP91, PTPN13, CENPE, PARD6G, KCTD8, MTBP, PHAX, LATS1, RGS14,
DOCK7, RPL28, PATJ, CEP97, GRK7, PDE4A, SMN2, MIEF1, TNS1, HNRNPA2B1, ACAP2, SRBD1, CFLAR, GZF1, CASK, GSTP1, MICAL1, ACO1, PDE1C, IMPDH2, ARID4A, MADD, ANKS1A, ELAVL1, HTT,
ABI1, LIMCH1, GPSM2, GCC2, CRK, ZNRF2, SLIRP, STRN4, PCNT, PLCH2, NRG1, DENND1A, KIFAP3, CALCOCO2, FRMD4A, ZC3H14, SVIL, KLC2, ACIN1, CAMSAP2, LPP, LZTS2, FAM13A, ARFGEF2, FHOD1,
EHD2, ARHGAP9, RAB25, TRPM7, SNX29, CDC42BPG, RASAL2, NCOA2, PHKA2, EZR, PLEKHO1, LMNB2, MCM3AP, DOCK5, ALS2, ERBIN, DNAJC9, KIFC1, ARHGEF26, SLC51B, STON1, RC3H2, RAPGEF2, RBM6, PPL,
KATNIP, PROSER2, KRTCAP3, ITGA4, LMNA, RESF1, CLMN, SORBS2, TSC22D2, UBE2O, LMO7, NBR1, RBM15, SYTL2, CYP2E1, SIPA1L3, ADCY5, KIF2A, PIK3AP1, NADK, CASP9, PIP5K1B, STRN3, BAZ1B, PGAM5,
SHROOM1, WNK4, RSBN1, NFKBIE, EIF2B4, RPRD1A, AANAT, GAB3, RAD9A, RUNX1, FBXO28, RABGAP1L, CDC25A, PRKCB, RFFL, IVNS1ABP, RAB27B, PIK3CG, C5AR1, SHROOM2, STX7, USP37, NUDC, RAB11FIP3, CARD14,
PCNX1, MTMR12, HMGXB4, TESPA1, TBK1, TBC1D14, PEBP1, BCR, BLOC1S5, MASTL, SACK1B, WWC3, TPSB2, AKAP12, RAB11FIP1, SYTL4, AKAP13, BRMS1, LIMA1, CNOT12, NHSL1, RNF214, ITPR1, PALM3, PCF11,
PLK1, LYST, TC2N, NES, CENPT, OBI1, EPB41L2, TRDN, MYO1E, ERICH1, ARFGEF1, SUCO, CCDC125, PLEKHA1, TBXA2R, MAST4, PHLPP1, PRRC2A, SP100, LRSAM1, ACACB, MCU, TROAP, RNF19A, PLEKHA5,
BCAS1, SACK1H, MCM5, TOMM34, IL1A, HJURP, CCDC14, UNC5B, DES, PXN, MISP3, GSN, PHLDB2, KIF1C, CERT1, SETMAR, MYO9A, RBM7, NLRC4, NOL10, MARCHF7, PLEK, PSMD6, HAUS6, NEB,
FAM47A, RNF25, IRAG1, BMPER, ARPC5, CACNA1S, PIKFYVE, HPS5, SHE, NUMA1, BPTF, ILF3, MYCT1, SMN1, NSD1, CEP131, GRIK2, ARHGAP22, COPA, CEP120, HBS1L, PRXL2B, NSD2, ANKRD10, MYOM1,
SENP6, STRADA, DOCK11, AMOT, TTBK2, PLXNA3, PLA2G4C, POM121, GEMIN5, ETV1, RB1CC1, NUCB2, RRBP1, VPS13D, IRAG2, TRPC1, PTPN14, BRCC3, TTN, USP24, MDM2, TMUB1, RANBP2, SELENON, SLAIN2,
TAOK1, ADCYAP1R1, XRN2, RPL29, HNRNPCL3, ARHGAP21, ZRANB2, SPEN, GANAB, WIPF2, MVP, APBB1IP, EIF4G2, FAM76B, TBC1D31, PHIP, AKT2, HNRNPCL4, SEC24B, ODF2, ARHGAP39, ALDH18A1, DENND4A, PRKCD, BOD1L1,
FKBP15, SAMD9L, ERCC5, ITGA6, ARFGEF3, MYBPC3, KDF1, NEDD9, PARP8, FYN, FBXO42, VIM, INAVA, SPTA1, PDE7A, POM121C, SLCO4C1, DAP3, NAV3, GART, FOXA1, RANBP3, GOLGA3, NOB1, RIGI,
PARP10, NEO1, SHROOM4, SRC, ADGRG2, SART1, DNAJC5, GRB7, CDR2L, CENPF, EDC4, RAB18, MYO1F, PCLO, CDCA2, SPAG9, CASR, RAB11FIP2, SEPTIN8, MARF1, SDCBP, DLC1, TTBK1, FHIP1B, FAM171A2,
MCM2, KDM5B, ECE1, MCUB, THSD1, PLEKHA6, KLC3, NPR3, LARP4B, KPNA3, SRRM2, PPM1H, KNL1, PPP1R13L, PRRT3, JUNB, REEP3, MSN, SCEL, SNX6, STARD13, DSN1, GIT2, SAMD4B, FRY,
SPAG5, ADGRL2, S100A13, ZCCHC17, ADAM22, PLEKHG1, FYB1, JMY, SHROOM3, CEP128, RTF1, PI4KB, MYO9B, DENND3, HSPA4L, ATXN10, TRIO, MADCAM1, MAST2, LDB3, DMXL1, PRKCA, CFTR, MTMR4, MAP4K3,
SLC2A13, MKI67, ZFC3H1, TENT2, SERPINB1, XRCC5, ZFP36L2, PLXNA1, SCRIB, LRCH2, ENTREP1, CSNK1D, TCOF1, MAP3K8, ARHGAP6, PHLPP2, UBL7, ARHGAP31, PLCG2, MTMR14, SYNE4, HYOU1, SNURF, ATP10D, TIGD1,
TACSTD2, ARHGEF28, ASH1L, ANK2, SCAPER, PDE7B, JMJD6, PPHLN1, ESR2, FOXA3, ASIC1, CNTROB, DAB2IP, TGFB1I1, ROBO4, NDUFB7, CUX1, PRUNE2, PPP1R12A, SCYL2, CFAP418, PDAP1, RPS6, STON1-GTF2A1L, SLC2A4,
ARF1, CORO2A, HECW2, BLM, NOX5, NUMBL, MCC, PDZD2, MAPKAP1, SUPT16H, TEX2, FAM110C, TESK1, ZC3H13, CENPC, EHD4, SLC38A1, CTNNB1, APC, RBM15B, NRDC, MYH11, TANC2, PAK6, ARHGEF18,
EIF6, CHL1, CCDC88A, NCOR2, DACT3, TRIP12, TUBG1, KDM1B, CASS4, DENND4B, RAB27A, JPT1, RPL15, CDK17, PDLIM5, NKTR, NHSL3, DCTN1, RABEPK, MCTP2, INPP4A, SSB, STON2, CAST, PREX1,
UBN1, RAB11FIP5, CXCR5, TSPYL2, SPATA18, SRPRB, CNNM4, SMARCAD1, IRF5, CBL, TSTD1, ACAP1, APPL1, EIF2AK3, RBM17, CTNND1, HMGCS1, SGPP1, RASSF8, MAST3, NF1, NIN, BIVM-ERCC5, ITCH, FHDC1,
LIMK2, SV2B, STK24, CDK13, DVL3, HCN4, FAM117A, WIZ, ESR1, OSBPL10, UVRAG, MAPRE2, CCDC88B, TBC1D30, KIAA1217, CDK5RAP2, EPN2, MYOZ3, ARCN1, PPP1R12C, AMER1, PLEKHG3, HNRNPC, FRYL, RASAL3,
NFATC1, OBSCN, ADRA1B, PPFIA1, LRWD1, SYNM, GAB2, VEPH1, GPATCH8, KIAA0930, ARHGEF17, ZNF318, EPS8L1, DUOX1, AEBP2, AGAP2, ZNF384, HSPD1, PHLDA2, NUDT9, PIAS1, TRMT10A, ITGB7, PACS2, CASP3,
WDR59, GLUL, FCHO1, BICDL2, DGCR2, TSC2, CYFIP2, ARID1B, DICER1, NCKAP5L, ETV5, PSD, AKAP9, NCAPD3, PLEKHA7, IL16, KIF1A, CLK3, KLC4, KIAA1671, STX12, RIN2, VHL, FILIP1L, ARHGAP19,
KCNAB3, HDAC6, REM2, NKX3-1, SLA2, HNRNPCL2, RND3, KCNAB1, TMC7, TMF1, PUM1, ARHGEF2, PHF3, ARFIP1, LAD1, BMP2K, PTPN11, KCNAB2, GAB1, MTMR3, MYH15, WDCP, CBFA2T2, CIC, E2F1,
TPX2, NEDD4, HNRNPCL1, LTF, SSH1, RRAD, ZNF395, GRAMD2B, ZNF462, FKBP4, CEP170, ATP1A1, ABLIM1, DOCK9, ALMS1, PDLIM4, ANK3, CDCA8, MAP2, PLXNA2, JAKMIP1, RDX, RNF180, RPL3, PPP1R3D,
TESK2, MACIR, PARD3, RASA3, KAZN, SF3B2, KCNH2, GOLGB1, ETAA1, CEP170B, NUP153, FCHSD2, CCNH, CYLD, ARF3, PLIN3, ARHGEF7, RASGRP2, GPRIN1, PIM1, COPE, HELLS, SRFBP1, YTHDF2, PHACTR4,
RBBP8, BCLAF3, UBR5, FOXK2, BMPR2, SLAIN1, RMDN3, EIF3A, FAM53B, KIF7, SPTAN1, ARHGAP23, CADPS2, CAMSAP1, LATS2, AGL, SYNE2, ORC4, HOOK2, KCNK10, MYOF, PUM2, TP53RK, FGD6, DOCK6,
BAHD1, RAB5A, ARHGEF11, RAPGEF6, TPSAB1, ALX1, CADPS, CYFIP1
